Organism: Mus musculus
Source: Rat Genome Database disease ontology annotations
Evidence codes: IDA direct assay; IEP expression pattern; IMP mutant phenotype; ISO sequence orthology

Genes annotated directly (12):
- Cd209d (CD209d antigen): severity, ISO PMID:16274635
- Cxcr2 (C-X-C motif chemokine receptor 2): treatment, IMP PMID:30098206
- F2 (coagulation factor II): ISO PMID:22138554
- Fcgr3 (Fc receptor, IgG, low affinity III): severity, ISO PMID:26240159
- Gc (vitamin D binding protein): ISO PMID:19845402
- Ido1 (indoleamine 2,3-dioxygenase 1): treatment, ISO PMID:31821895
- Il1rl1 (interleukin 1 receptor-like 1): treatment, IMP PMID:30098206
- Il33 (interleukin 33): severity, IDA PMID:30098206
- Mapk8 (mitogen-activated protein kinase 8): IEP PMID:28188818
- Mir146 (microRNA 146): ISO PMID:26941580
- Mir21a (microRNA 21a): ISO PMID:26941580
- Stat2 (signal transducer and activator of transcription 2): susceptibility, IMP PMID:21075352; IMP PMID:21379341

Further genes annotated to more specific terms (8):
- Plce1 (phospholipase C, epsilon 1)
- Cd1d1 (CD1d1 antigen)
- Tap2 (transporter 2, ATP-binding cassette, sub-family B (MDR/TAP))
- Mill2 (MHC I like leukocyte 2)
- Il21 (interleukin 21)
- Slc6a4 (solute carrier family 6 (neurotransmitter transporter, serotonin), member 4)
- Osbp (oxysterol binding protein)
- Clec5a (C-type lectin domain family 5, member a)

Disease: dengue disease
A viral infectious disease that results in infection, has material basis in Dengue virus (Orthoflavivirus denguei), which are transmitted by Aedes mosquito bite. The infection has symptom fever, has symptom severe headache, has symptom severe pain behind the eyes, has symptom joint pain, has symptom muscle and bone pain, has symptom rash, and has symptom mild bleeding.
Identifier: DOID:12205
Synonyms: Break Bone Fever; Breakbone Fever; Classical Dengue; Classical Dengue Fever; classic dengue; dengue
Parent terms: is a Flavivirus Infections; is a Viral Hemorrhagic Fevers; is a Arbovirus Infections
Child terms with annotated genes: dengue hemorrhagic fever (9)
